Organism: Homo sapiens
Source: Harmonizome dataset Pathway Commons Protein-Protein Interactions
Set type: interacting protein
Association: protein-protein associations from low-throughput or high-throughput protein-protein interaction data
Measurement: association by data aggregation

Genes (2):
- PRMT6 (protein arginine methyltransferase 6)
- UBC (ubiquitin C)

Set: THEMIS
thymocyte selection associated. This gene encodes a protein that plays a regulatory role in both positive and negative T-cell selection during late thymocyte development. The protein functions through T-cell antigen receptor signaling, and is necessary for proper lineage commitment and maturation of T-cells. Alternative splicing results in multiple transcript variants. [provided by RefSeq, Sep 2009] (NCBI Entrez Gene Database, 387357)
Link: http://www.ncbi.nlm.nih.gov/gene/387357
